Organism: Homo sapiens
Source: DisGeNET, all sources
Class: Finding

Score 0.1 to 0.3 (17):
PAH, PDE4D, PRKAR1A, PTPN11, RMRP, TBX2, TRPS1, TYR, UBE3A, AP3B1, TP63, LPAR6, PIGN, SLC17A5, UROC1, ESCO2, UBR1

Disease: Fair hair
UMLS: C1849221
